head bobbing
Mus musculus (genes given as human orthologs), Harmonizome dataset MPO Gene-Phenotype Associations

repetitive up and down movement of the head (Mammalian Phenotype Ontology, MP_0001410)

Link: http://www.informatics.jax.org/searches/Phat.cgi?id=MP:0001410
Set type: phenotype
Association: gene-phenotype associations from phenotyping studies of knockout mice
Measurement: association by various assays depending on phenotype

Genes (38):
ATP2B2 BDNF CACNG2 CARS2 CDH23 CELSR1 CHD7 CLIC5 CLRN1 COL2A1 DRD3 EFNB2 ELMOD1 EPHB2 EYA1 GFI1 GRXCR1 JAG1 KCNQ1 LOC102723475 MAOA MIR96 MYO15A MYO6 MYO7A
PCDH15 PHEX POU3F4 POU4F3 SCN1A SLC12A2 SLC26A4 SOX2 SPTBN4 UNC5C USH1C WHRN ZEB1
